transaldolase activity
Xenopus laevis, Gene Ontology annotations

Catalysis of the reaction: sedoheptulose 7-phosphate + D-glyceraldehyde 3-phosphate = D-erythrose 4-phosphate + D-fructose 6-phosphate.

Identifier: GO:0004801
Synonyms: sedoheptulose-7-phosphate:D-glyceraldehyde-3-phosphate glyceronetransferase activity
Parent terms: is a transketolase or transaldolase activity
Aspect: molecular function
Evidence codes: IEA electronic annotation

Genes annotated directly (1):
- taldo1.L (transaldolase 1 L homeolog): enables, IEA
